Structure: ABpl
Species: Caenorhabditis elegans
Database: Alliance of Genome Resources curated wild-type expression
Description: embryonic cell
Identifier: WBbt:0006571
Parent terms: is a embryonic cell

Genes expressed here (13):
- apx-1 (Anterior pharynx in excess protein 1;Delta-like protein;EGF-like domain-containing protein): (Nematoda Life Stage, RNA in situ) PMID:8674418
- ftt-2 (14-3-3 domain-containing protein;14-3-3-like protein 2): (Nematoda Life Stage, RNA in situ) PMID:9171285
- gld-1 (Female germline-specific tumor suppressor gld-1): (Nematoda Life Stage, RNA in situ) PMID:8948583
- glp-1 (glp-1/Notch intracellular domain): (Nematoda Life Stage, immunohistochemistry) PMID:8168128
- inx-3 (Innexin-3): (Nematoda Life Stage, immunohistochemistry) PMID:12679112
- mes-3 (Polycomb protein mes-3): (Nematoda Life Stage, immunohistochemistry) PMID:11729149
- mom-2 (Protein mom-2): (8-cell embryo Ce, RNA in situ) PMID:28049659
- mrg-1 (Mortality factor related protein 1): (Nematoda Life Stage, immunohistochemistry) PMID:17215300
- nhr-2 (Nuclear hormone receptor family member nhr-2): (Nematoda Life Stage, immunohistochemistry) PMID:9133437
- plp-1 (Transcriptional activator plp-1): (Nematoda Life Stage, immunohistochemistry) PMID:19084000
- scc-1 (Sister chromatid cohesion protein 1): (Nematoda Life Stage, immunohistochemistry) PMID:12808038
- sun-1 (Sun domain-containing protein 1): (Nematoda Life Stage, immunohistochemistry) PMID:15100407
- ten-1 (EGF-like domain-containing protein;Teneurin-1;Tox-GHH domain-containing protein): (Nematoda Life Stage, in situ reporter) PMID:15936327
